NDUFV1 (Homo sapiens): relations recorded in MSigDB transcription factor motif sets

NDUFV1 has its expression controlled by E4F1; PITX2.